Organism: Mus musculus
Source: Mouse Genome Informatics, Mammalian Phenotype annotations of single-gene genotypes

Genes whose perturbation gives this phenotype (1):
- Amer1 (APC membrane recruitment 1): Amer1<tm1.2Nbar>/Y PMID:21571217

Further genes annotated to more specific terms (3):
Islr, Socs2, Fgfr3

Phenotype: increased radius size
greater than average size of the short bone of the lateral forearm
Identifier: MP:0030885
Synonyms: enlarged radius; increased radius bone size; large radius
Parent terms: is a abnormal radius morphology
Child terms with annotated genes: long radius (3)
